# MP_LORDOSIS

Organism: Mus musculus
Source: MSigDB 2026.2.Mm, Mammalian Phenotype Ontology

anteriorly convex curvature of the spine

Members (57):
Trp53, Sh3pxd2b, Pstpip1, Krtap8-1, Prss35, Thbs1, Bub1b, Col5a2, Zc3h8, Hip1, Clp1, Mmp14, Arg2, Calb1, Acp2, Rnf14, Tusc2, Vcpip1, Cisd2, Pla2g2f, Chd2, Prss21, Acan, Hat1, Nfix,
Runx3, Uncx, Sms, Dnaaf5, Mbd1, Lmna, Mbnl2, Sirt6, Col10a1, Kif1b, Btbd7, Mecom, Clnk, Dll3, Fstl1, Brinp3, Krt27, Flnb, Neu1, Clec3b, Smg9, Mfng, Klhl1, Enpp1, Sqstm1,
Sprtn, Arhgap1, Nsun2, Rbm38, Hapln1, Lncpint, Pitx2

Exact source: MP:0000162
